Kinase: RIPK4 (receptor interacting serine/threonine kinase 4)
Species: Homo sapiens
Database: KEA3, Cheng.PPI library
Content: binding partners compiled by Cheng and colleagues

Interacting proteins (7):
BIRC2 BIRC3 PRKCB PRKCD RHOA TRAF7 XIAP
